Organism: Schizosaccharomyces pombe
Source: Gene Ontology annotations
Aspect: biological process
Evidence codes: IBA biological aspect of ancestor; IEA electronic annotation; IEP expression pattern; IMP mutant phenotype

Genes annotated directly (8):
- hsf1 (DNA-binding transcription factor Hsf1): involved in, IMP PMID:24146635
- hsp104 (heat shock protein Hsp104): involved in, IEA
- hsp16 (heat shock protein Hsp16): involved in, IEP PMID:11452028
- hsp78 (protein Hsp78): involved in, IBA; IEA
- hsp90 (Hsp90 chaperone): involved in, IBA
- mas5 (DNAJ domain-containing protein Mas5): involved in, IMP PMID:24146635; IBA
- ssa2 (heat shock protein Ssa2): involved in, IMP PMID:24146635
- tps1 (alpha,alpha-trehalose-phosphate synthase (UDP-forming)): involved in, IBA

Further genes annotated to more specific terms (3):
nup120, nup60, SPOM_SPBC16E9.15

GO term: cellular response to heat
Any process that results in a change in state or activity of a cell (in terms of movement, secretion, enzyme production, gene expression, etc.) as a result of a heat stimulus, a temperature stimulus above the optimal temperature for that organism.
Identifier: GO:0034605
Synonyms: cellular response to heat stress
Parent terms: is a response to heat; is a cellular response to stress
Child terms with annotated genes: mRNA export from nucleus in response to heat stress (2); cellular heat acclimation (2)
